Gene set: TG(22:0/20:3(5Z,8Z,11Z)/18:1(11Z))
Species: Homo sapiens
Database: Harmonizome dataset HMDB Metabolites of Enzymes
Link: http://www.hmdb.ca/metabolites/HMDB46560
Set type: metabolite
Association: protein-metabolite associations by manual literature curation
Measurement: association by literature curation

Genes (34):
- APOA1 (apolipoprotein A1)
- APOA4 (apolipoprotein A4)
- APOA5 (apolipoprotein A5)
- APOB (apolipoprotein B)
- APOC3 (apolipoprotein C3)
- APOE (apolipoprotein E)
- CD36 (CD36 molecule (CD36 blood group))
- CEL (carboxyl ester lipase)
- CES1 (carboxylesterase 1)
- CETP (cholesteryl ester transfer protein)
- CPT1A (carnitine palmitoyltransferase 1A)
- CPT1B (carnitine palmitoyltransferase 1B)
- CPT2 (carnitine palmitoyltransferase 2)
- DGAT1 (diacylglycerol O-acyltransferase 1)
- DGAT2 (diacylglycerol O-acyltransferase 2)
- LIPA (lipase A, lysosomal acid type)
- LIPC (lipase C, hepatic type)
- LIPE (lipase E, hormone sensitive type)
- LIPF (lipase F, gastric type)
- LIPG (lipase G, endothelial type)
- LPL (lipoprotein lipase)
- MGLL (monoglyceride lipase)
- MOGAT1 (monoacylglycerol O-acyltransferase 1)
- MOGAT2 (monoacylglycerol O-acyltransferase 2)
- MOGAT3 (monoacylglycerol O-acyltransferase 3)
- MTTP (microsomal triglyceride transfer protein)
- P4HB (prolyl 4-hydroxylase subunit beta)
- PLB1 (phospholipase B1)
- PNLIP (pancreatic lipase)
- PNLIPRP1 (pancreatic lipase related protein 1)
- PNLIPRP2 (pancreatic lipase related protein 2 (gene/pseudogene))
- PNPLA3 (patatin like domain 3, 1-acylglycerol-3-phosphate O-acyltransferase)
- PNPLA4 (patatin like domain 4, phospholipase and triacylglycerol lipase)
- SLC27A1 (solute carrier family 27 member 1)
